B-Raf messenger RNA (BRAF mRNA)
Therapeutic Target Database, clinical trial target

Gene: BRAF
Synonyms: V-Raf murine sarcoma viral oncogene homolog B1 (mRNA); Serine/threonine-protein kinase B-raf (mRNA); RAFB1 (mRNA); Proto-oncogene B-Raf (mRNA); P94 (mRNA); BRAF1 (mRNA); BRAF(V599E) (mRNA); BRAF serine/threonine kinase (mRNA); B-raf protein (mRNA); B-Raf (mRNA)
Class: mRNA target
EC number: EC 2.7.11.1
Function: May play a role in the postsynaptic responses of hippocampal neuron. Phosphorylates MAP2K1, and thereby contributes to the MAP kinase signal transduction pathway. Protein kinase involved in the transduction of mitogenic signals from the cell membrane to the nucleus.

Drugs by highest clinical status
Phase 2: MLN2480 (inhibitor)
Phase 1: SPN-803; PLX-4720 (inhibitor); RG7304 (inhibitor)
Investigative: 2-(Phenylamino)-6-(3-acetamidophenyl)pyrazine (inhibitor); ISIS 13741; ISIS 14144; PMID26061392C2 (inhibitor); ISIS 13740; ISIS 13730; ISIS 13743; 2-(Benzylamino)-6-(3-acetamidophenyl)pyrazine (inhibitor); Pyrazolo[1,5-a]pyrimidine-3-carboxylate (inhibitor); ISIS 13727; PLX-ORI3 (inhibitor); ZM-336372 (inhibitor); L-779450 (inhibitor)
